reproductive system
Homo sapiens, Harmonizome dataset TISSUES Text-mining Tissue Protein Expression Evidence Scores

In women, the organs that are directly involved in producing eggs and in conceiving and carrying babies. In men, the organs directly involved in creating, storing, and delivering sperm to fertilize an egg. (BRENDA Tissue and Enzyme Source Ontology, BTO_0000081)

Set type: tissue
Association: protein-tissue associations from automated text-mining of biomedical literature
Measurement: association by text-mining

Genes (1646):
ESR1, KLK3, ERBB2, PGR, AR, BRCA1, TP53, GNRH1, BRCA2, EGFR, IGF1, INS, AKT1, LYZ, HSD3B1, ESR2, CASP3, CCND1, PRL, PTEN, CDH1, ACP3, SHBG, BAX, AMH,
AFP, FSHR, PGF, CSN1S1, ALPG, ALPP, ACR, ALPL, SRY, ALB, TGFB1, PCNA, FN1, MSH6, HRAS, STAR, MMP9, MMP2, PTGS2, LEP, ZP3, CSH2, CSH1, KRT5, CD44,
IGFBP3, TNF, CDKN2A, TF, CDKN1A, INHA, PARP1, JUN, SRC, ANXA5, SOD2, VEGFA, CCNB1, IGFBP1, HSD17B1P1, CYP19A1, LHCGR, CD79A, GDF9, CSN2, CDK1, GSTA1, CDK2, MTOR, OXTR,
FOLH1, GSTA2, GSTA3, GSTA4, PLAU, PLG, DNAH8, RB1, BIRC5, KRT14, ERBB3, MUC1, CTSD, IGF2, CAT, GJA1, POMC, CASP8, PAEP, LALBA, KRT7, ABCB1, BCL2L1, ADCY2, CALM2,
CALM1, CALM3, IGF1R, INSR, MLH1, H3-3B, H3-3A, STAT3, TMPRSS2, FST, DHFR, PRLR, GPX1, FGF2, H3-7, IL1B, HSD17B6, GPX4, RNASEH2A, NR5A1, FLT1, CFTR, CASP9, DNTT, CD4,
FOS, GPX5, CDK4, IL6, HSPA4, ABCG2, HIF1A, CD34, AHR, PIWIL1, CYP1A1, BCL2, DMRT1, NOTCH1, TSPO, HSP90AA1, TNFSF10, ATM, BMP15, INSL3, MDM2, GSTP1, PRM1, GLB1, ACTG1,
MSH2, SLC2A1, FOXL2, DAZL, AMELX, DECR1, ZP2, TOP1, ACTB, PTHLH, NR3C1, CYP1B1, AMELY, FGF1, PIP, KRT8, FASLG, PIK3CA, RAD51, IGFBP2, TIMP1, NANOG, TERT, SOX9, LTF,
KNG1, MGAM, SRD5A2, WT1, PDE5A, VCL, GAPDH, ERBB4, KRAS, NOS3, HDAC9, DNMT3B, TIMP2, ZP4, HLA-G, AREG, KRT20, KLK2, WFDC2, CDKN1B, H2AX, PPARG, CYP17A1, HBA2, ODC1,
HBA1, FASN, GAST, DNMT1, STRA8, G6PD, IL1A, PRM2, NR0B1, PLA2G1B, CXCL8, FGFR2, RASSF1, AMACR, LDHC, GRP, SST, F2, HSD11B2, CDH2, CSNK2B, SMUG1, MKI67, HOXA10, NRAS,
CALCA, ZHX2, VDR, LGALS1, ADAM2, IFI30, SPAM1, FTH1, PLK1, KITLG, ENO2, CD24, MMP1, AKR1C3, F8, ZP1, MSMB, NCAM1, ZNF135, HSD17B1, PDPN, ACE, FTL, CAV1, IGF2R,
SULT2A1, AKR1B1, STS, IRS1, F3, MYC, PLAT, KRT18, TGFB2, ITGA2, XIAP, IGFBP5, ICAM1, PAPPA, CHGA, H2AC18, H2AC19, CHEK2, VWF, H2AC20, GNRHR, TUBA1A, TXN, CDC42, ARSH,
EDN1, RAC1, LPL, TPM3, PTCH1, RAC3, TFRC, GPER1, POU5F1, BMP4, GH1, KDR, SPAG9, SMAD2, MET, ERVW-1, SOX2, MAPK3, JAK2, CATSPER1, HDAC1, CTNNB1, H4C13, H4C16, H4C3,
H4C2, H4C1, H4C6, H4C5, H4C4, H4C12, H4C11, H4C9, H4C8, H4C15, H4C14, HLA-A, MNX1, CHRNA4, SERPINH1, CTSB, CCND2, SCGB1A1, AKR1C1, IVL, CXCL12, FURIN, EZH2, MIB1, CDC25C,
CLU, SEBOX, PRKDC, IGHV3-30, DAZ2, MMP7, LEPR, GHR, FOXA1, STAT5A, SPP1, SYCP3, CD9, MMP14, KCNJ3, DAZ1, HPRT1, SP1, PTPN11, CREB1, SULT1E1, AURKB, POU5F1B, FGF7, DNMT3A,
NPS, GUSB, HNRNPC, NMU, TGFBR2, SCARB1, APRT, NPY, AMHR2, PTGS1, TGFB3, SERPINB1, CD46, NFKBIA, TYMS, EIF3A, NME2, CYP2B6, EIF4E, NGF, CRH, PLCZ1, CASP7, SHH, FRY,
ETV4, MGAT5, MMP3, HBEGF, MAGEA3, GATA4, TAC1, DICER1, LDLR, CD68, DNMT3L, HNRNPDL, PTH, RPS6KB1, HPGD, SDC1, CPEB1, MAPK8, CHEK1, FGFR1, CCL2, PPIG, PRKN, HSD17B2, BARD1,
TYMP, BECN1, HLA-C, SERPINE1, IFNA1, PSCA, TOP2A, CDK6, LAP3, KCNQ1, AMBN, VIP, HSD17B3, PTGES, CHRFAM7A, NME1-NME2, STAT1, IL2, TAS1R3, GSR, PTGER4, CD55, FGF4, PSG9, FOLR1,
PTPA, DDX4, CA9, MAGEA4, TSPY1, TIMP3, TNC, TNP2, FHIT, GRB2, HLA-B, MCM7, LNPEP, OVGP1, CSF2, AMFR, ZFY, REN, PALB2, TSPY3, TSPY10, DSPP, RPS6, KCNJ2, SELE,
CREM, CDX2, SYP, LDHA, EDNRA, TLR4, LGALS4, GRPR, OCLN, ADRA1A, FUT4, H2BC1, EIF2AK3, ID1, ZEB1, PXN, TJP1, ERCC2, KRT19, BCL2L11, LOX, KCNA1, TAP1, GJB2, ADRB2,
CTSL, KCNE1, CCR5, TES, TNS1, SEMG1, SMAD4, CTCF, PEBP1, SKP2, NUCLEOLIN, EZR, PTPN12, H2BC9, H2BC5, LGALS3, PMS2, TFF1, CCNB2, CTRL, MIR21, H2BC26, H2BC18, ZBTB16, MFGE8,
CDC25A, BSG, CYP11A1, NT5E, WDR20, EIF4EBP1, HPGDS, SGK1, CCNA1, NPR1, F2R, RNASE1, KLK4, SLC5A5, ABCC1, H2BC7, H2BC4, GLI1, POR, MMP11, GOT2, EPCAM, ANXA2, MAGEA1, MCM8,
VCAM1, HSD11B1, EREG, EGR1, RBP1, GUCY2C, GHRH, KISS1R, SMAD3, SERPINA6, GHRL, HNF4A, PTGFR, CBARP, SALL4, RAD51C, YY1, SRSF1, BUB1B, CTSS, SERPINB6, DDX19B, MAPK14, TRH, COMT,
SERPINC1, STK11, HAS2, HSF1, GSTM2, PTPN3, VEGFC, FOLR2, GNRH2, ITGA6, PTPRD, BMP6, ADM, RARS1, CRP, TRPC6, KCNJ5, OPRM1, ERCC1, TBP, PROM1, MMP20, APOA1, GADD45A, HK1,
HEATR6, PPARA, SLPI, PKM, RNASEL, LGALS7, SPO11, SP6, LIPE, KISS1, CALR, MAGEC1, HSPD1, PLEK, THY1, CCNE1, CDC20, XRCC1, GSTM1, HOXB13, THBS1, CD6, H1-6, ATAD2, KLF4,
B2M, TNFRSF1A, HSPA8, GRB7, HSPA2, NR5A2, DIABLO, NCOA2, HMGA2, PGRMC1, CDC25B, FIGLA, SFN, ENAM, UNK, BGLAP, MACROH2A1, CDKN1C, NANOS2, ABCC3, ETS1, PAK1, TYRO3, ACHE, BMI1,
PABPC1, HPR, CTCFL, BIRC2, ANXA1, NOBOX, SYCP1, AKT2, KLK1, CD3E, KCNA5, PRDX5, CARD17P, PTGDS, IDH2, BUB1, GCG, CXCR4, AURKA, HGF, TNP1, ADCYAP1, GP5, RET, ETV1,
ANGPT1, SNRPN, ADGRL1, AQP3, UBE2H, S100G, XPO1, YBX1, LPO, CD36, SRSF2, FOXP2, CA2, LIF, FADD, GATA3, TTR, CNR1, COIL, TBX1, BTC, ITGB3, ANK1, FGF9, TGFBR1,
CD82, GPI, KCNMA1, WEE1, AKAP4, HPSE, MAPK1, PGK1, CDH5, CD59, BMP2, ADCY10, EIF4G1, NCOA1, TFAP2A, IDO1, CALB2, AGO2, PTER, P4HB, ELAVL1, RARB, MMP10, CD86, CLDN4,
FLG, TLR2, GDNF, ITGB1, H2AB1, NKX2-1, H2AB2, WNT5A, CSN3, CSF1R, DNASE1, MAP4, RELA, ANGPT2, CTSC, B4GALT6, FSHB, CLDN11, FOXM1, HMGCR, SPARC, IZUMO1, PHB1, DIRAS3, AKAP3,
BTG2, SCD, SRD5A1, NR6A1, CLDN3, NF1, ESRRA, KRT10, DNM2, H2AZ2, AIFM1, HSPA9, CDC6, MBTPS1, FCGRT, KLF10, SCARB2, CYP27B1, RXFP1, LIG3, FSCN1, TWIST1, AZGP1, CYP21A2, SIRT1,
H2AC8, H2AC4, SLC10A1, WWOX, FOXO1, AQP1, MTA1, STAT5B, FGF10, AVP, SMARCA4, MME, C3, SLCO1B1, CSF1, H2AC17, SERPINA4, TSHR, SDC2, CCN1, H2AC11, H2AJ, GSK3B, APOE, GDF15,
TPM1, ACRV1, PHB2, RARA, TFPI2, PIWIL2, APAF1, SMO, CCN2, GREB1, PDGFB, SUZ12, H2AC14, H2AC7, H2AC12, MYB, RHCG, MECOM, LPA, CTTN, CCND3, AKR1C2, SLC1A5, ARID1A, M6PR,
MX1, MAPT, CLDN7, MACROH2A2, NFIC, MCAM, JAG1, CTAG2, EEF1A1, FDX1, CEACAM1, GTF3A, DDIT3, NUMA1, MUC5B, COL18A1, HP, KCNQ2, FBLL1, DBT, MTHFR, ZAR1, NOTCH4, THBD, ANG,
NANOS3, BIRC3, DCN, ANPEP, ADRA1B, HSP90B1, SLC35A2, NCOR1, RALA, SREBF1, XRCC6, CALD1, NDRG1, LATS1, ETV5, SLC3A1, MCM2, RXFP2, NFIB, PTK6, TYR, BMP7, PER1, NPPA, TRPV1,
MIF, GSN, HSD3B2, CHKA, FOSL1, SERPINA5, CST4, ADRA1D, SLC22A6, GRIN2A, PIDD1, TXNL4B, CREBBP, ILK, DHH, AMD1, IL10, OR2AG1, ASCL2, BCR, RSPO1, TFPI, CLDN1, PRRC2A, ODF1,
TOP3A, NFIX, GPX3, APOB, PDGFRB, ENO1, SSX1, CXCL1, IFNB1, HDAC2, MRE11, CANX, TRPV6, PDYN, MGMT, EPHA2, APOD, SFRP1, RUNX2, KCNJ11, CDK7, VCAN, GOT1, GPC3, REL,
MGAT4C, TH, PKN1, ADA, PTTG1, FKBP4, TRPC3, PEG3, KCNA2, CATSPER2, MAP2, NPM1, NEDD4L, SPA17, MMP13, SDF4, PAX8, CP, SKP1, MMUT, SHC4, SPDEF, ERCC4, NECTIN1, RHO,
ESPL1, XRCC3, HPN, KLK11, CCNA2, PKLR, GCM1, NTS, EPPIN, HMOX1, NQO1, EDNRB, GGT1, LIG1, EEF2, PRF1, SELENOS, ST14, INHBA, RAD50, SUCLG2, MLANA, NGFR, S100P, CNTN5,
NEK2, CHRM2, ITGB4, LRP2, EMSY, ADAMTS1, KCNC1, SORD, BCHE, KAT5, AGT, ELANE, KLK6, CORIN, SLCO1B3, NID1, UBE3A, PRSS8, ACKR1, STC1, NES, UBE2K, XPA, JAZF1, DND1,
STX1A, MMP26, IRS2, CRABP2, CYP1A2, OTP, JUP, PER2, CSK, GNA11, IRF1, SEM1, NFIA, UBE2S, TSG101, HMGA1, PLIN2, TG, C1QBP, DLK1, HOXA11, MIXL1, S100A4, INHBB, CYP26A1,
ABCC2, SLC6A1, ZPBP, TGM1, KLK10, UGT1A1, ELF5, MUC4, NLRP5, PYGM, NCOA3, ELAVL3, KRT4, KCNJ1, NANOS1, CSNK2A1, WNT3A, TFAP2C, PROK1, CBS, PRKAR2B, P2RX1, CASP6, MDH2, CASP2,
KCNA4, LIG4, HNRNPA1, BRMS1, NOG, ID4, EIF2S1, MB, IGFBP6, KRT15, SSTR2, IL4, F7, GNA15, SCGB2A2, ANXA4, DSP, RBMY1A1, FLNA, BRMS1L, MGP, SEMG2, PYGL, THRA, CUL1,
GTF3C1, MMP25, MDH1, EEF1A1P6, EBAG9, CLEC10A, PYGB, DPAGT1, BAGE2, WNT2, PTN, AMBP, USP9Y, PTBP1, LARS1, NPM2, IL11, FGFR3, PI3, TICAM2, DKK1, CNTLN, TNFRSF11B, DES, GFRA1,
ABCC8, CEBPB, P2RY2, ARF6, P2RX2, SLC29A1, MYLK, CDY1B, SLBP, ERVFRD-1, CRYZ, PIWIL4, ENGASE, XBP1, ENPP2, MPIG6B, SOCS3, KRT17, AURKC, AXL, SOHLH2, SPAG11B, ZNF217, GNAQ, MSN,
IGFBP4, JAK1, SLC7A5, B3GAT1, CLGN, SPHK1, SLC2A12, PDE3A, SERPINB2, SLC4A4, TIPARP, KCNH2, GYPC, DNAH9, GJB1, TAT, CENPV, SLCO2B1, ECE1, SCN10A, UBB, SLC28A1, LYVE1, PELP1, ADAM12,
GTF2B, PFKM, PNOC, PROS1, MCM3, GRIN2B, FMR1, DHRS9, ERV3-1, MSX1, EDN3, AGR2, IHH, S100A7, HSPE1, CENPE, JUND, NOTCH2, MUC2, HRH1, SSX4, SSX4B, FYN, DCAF6, ERCC5,
PPP1CC, SP3, KLKB1, ID2, PGK2, KRT1, IFT122, F5, SFRP4, CRISP1, KDM1A, CDIPT, GATA6, LGALS13, KAT2B, GNAS, ZEB2, GATA2, NOTCH2NLA, PLK4, GET4, MIR221, CEACAM6, FANCD2, TRO,
WNK4, TNFAIP6, MSX2, LCK, SNCG, DLL1, DBH, CBL, ATP11A, RETN, TAGLN, TSPAN16, HMGB2, GLS2, ADAM17, PTPN1, SCN4A, RPSA, CADM1, RUNX1, PCSK6, GSTT4, CYP3A4, BMPR2, IARS1,
GSTT1, AQP2, KRT13, ALK, HDAC3, DAXX, XPC, SPTB, HTR3A, KHDRBS1, GLI2, FOXP3, UCP1, PHLDA2, MIR17, ACVR2A, PTGER2, HNF1B, TEX101, MAP2K1, DDX47, MCRIP2, RPS27A, PLK2, DYRK1A,
BDP1, PRIM1, AKT3, MIR145, PPIA, HEXD, UNG, ITGA5, KLK5, CYP24A1, UCN, BAG1, INCENP, KIF11, ATF3, NDUFAB1, TACR2, RACK1, UGT1A4, GHSR, PCNT, FGF8, TSC2, LAMP1, RCC1,
UGT1A9, ARHGEF1, EPOR, ETS2, PZP, FGFR4, XAGE1B, NKX3-1, CGB3, CGB8, TRPM8, PRDM14, KMT2A, USF2, CCL5, NR3C2, MAPK9, TGM2, SPINT1, UBTF, SLC38A2, GART, PRNP, PDGFRA, TBX3,
IFNA2, UGT1A5, RXRA, SLC3A2, PPP1CA, STMN1, TP63, LORICRIN, KRT16, DPP4, CYP51A1, CISH, SELP, WNT1, SHMT1, MPO, TRIM37, HDAC6, PSENEN, FABP3, GGN, SPTA1, DLX4, JAG2, FUT2,
TLR3, STAU1, EPO, UGT1A8, MSH3, GH2, CPSF3, GAL, CXCL10, DAB2, NR2F2, RASA1, ANKRD11, USF1, PLIN1, CRHR1, MAP9, NR4A1, UGT1A10, SLC2A8, SGK3, ACVR1B, GJC1, CCNE2, SERPINE2,
SOHLH1, PSAT1, FOXO3, HIC1, CFLAR, DACH1, MIR10B, CILK1, DPPA3, PLAC1, HBB, ESRRB, ADIPOR1, PRAME, KCNJ12, CASR, SOX17, NPC2, ABCA1, PTPRC, PKD1, AGTR1, CDK9, GAPDHS, SLC16A3,
PAX2, SRF, AQP8, CEBPD, H1-8, UBC, SMC1B, UGT2B15, HLA-E, PCLAF, PPP2CA, NASP, GFAP, AKR1C4, ALOX5, ATG5, PSMC6, COLQ, CTSA, CYB5A, PSG8, LDHB, CYP11B1, AQP5, PRDX6,
SUMO2, TDRD1, ADIPOR2, FBXO43, NRG1, TERF1, ITGAM, UGT1A7, MTDH, LAMB2, BAK1, HOXA13, ATR, ACLY, UGT1A3, LEF1, SLC29A2, TPD52, SLC22A8, TOPBP1, KCNQ3, SLC6A7, LIFR, NME1, TFAM,
PRDX1, SLCO4A1, IBSP, IFNG, COL7A1, WNT10B, AQP9, IRF6, NHERF1, TNFRSF10B, DEFB126, ENPEP, CTNND1, SERPINB3, SULT1A1, SSTR1, MARK2, PLA2G4A, TPI1, BCKDHB, NRP1, KIT, HTRA1, POLI, STK4,
ISG15, UGT2B17, DNAJB6, RAC2, SPRY1, CDH13, MAGEA10, ACACA, DROSHA, SGO1, MYBL2, ITPR1, AQP7, SLC28A2, CD80, PDE4A, FGF3, CYP26B1, CASP10, EEA1, APP, GZMB, FBXW7, PRKD3, PFN1,
SCNN1G, E2F1, KLF9, KCNJ4, MIR222, DPY19L2, UBE2B, FUT3, TCF3, IL1RN, PPP3R1, ID3, SNORA29, INSL4, RAD21, SLC16A4, CEL, GMNN, LMNA, BCAR1, ASXL1, TRIM25, S100A9, RPTOR, ADRB3,
MMP8, SLC30A1, STEAP1, CDH11, CRISP2, VIM, PDPK1, KLF5, ACD, CALB1, OGT, UGCG, TACR1, FGA, LRP5, TAF8, HBG2, BUB3, CRK, KLK14, WNT7A, PTAFR, ATIC, FLT4, SELL,
PHGDH, RDX, SLC17A5, DPYD, OXT, DDX3Y, ZKSCAN7, CYP2E1, E2F4, ARNT, TOB1, MIR210, RHOB, SCN8A, EWSR1, ITPR3, CAST, GC, TLR1, MKKS, TLK1, HPX, S100A6, RRAS, SOX3,
RECK, DDX25, MAEA, CD209, FGD1, PTMS, ROCK1, CLEC2B, BMPR1B, NAT1, ZFPM2, ARF1, CCK, ZFYVE9, HSPA5, YBX2, CBX5, BRDT, CGB5, PEG10, FH, SLC35A1, CHRM3, OGG1, GRB10,
LMAN1, CYTL1, MAP1LC3B, TOP2B, RNH1, FSTL3, PMS1, TCF4, ALCAM, NAMPT, MUC6, PRP4K, SUMO3, MAOA, PPP1R12A, IKBKB, SREBF2, BDKRB2, FCGR1A, NECTIN2, BBOX1, CRHR2, H3C13, H3C14, H3C15,
SPAG7, E2F3, MIF4GD, GAS6, TACR3, ATRX, S100A8, AXIN1, TNFRSF1B, CDY1, PLOD2, CLEC3A, TXNRD1, SLC2A2, KLF6, CYP11B2, NR1I2, MDK, LHB, KPNA2, CDSN, ELP1, H1-1, HOXA9, ITGB6,
KNL1, ITGAV, ST6GAL1, PARG, CD63, GBA1, AK6, PDCD4, VLDLR, CLCA2, HEXB, CXCL14, FAAH, DKK3, PDGFD, TEX14, ABO, CARM1, CGB7, FEN1, SDC4, NPC1, ESRRG, PPM1D, ALLC,
CR1, ATF4, NME4, ANOS1, GJB3, MAP3K20, KCNK9, SMARCA2, LRPAP1, UBE2C, TIE1, STAG3, PRMT5, MAMLD1, AZU1, ARX, THOP1, MSLN, TP73, MARS1, KCNQ4
